cellular response to water deprivation
Arabidopsis thaliana, Gene Ontology annotations

Any process that results in a change in state or activity of a cell (in terms of movement, secretion, enzyme production, gene expression, etc.) as a result of deprivation of water.

Identifier: GO:0042631
Synonyms: cellular response to drought
Parent terms: is a response to water deprivation; is a cellular response to stress; is a cellular response to water stimulus
Aspect: biological process
Evidence codes: IBA biological aspect of ancestor; IEA electronic annotation; IEP expression pattern; IGI genetic interaction; IMP mutant phenotype; ISS sequence or structural similarity

Genes annotated directly (44):
- HPR (hydroxypyruvate reductase): involved in, IEP PMID:19529821
- CYS1 (cystatin-1): acts upstream of or within, IEP PMID:20526604 | involved in, IBA
- AT5G18320 (ARM repeat superfamily protein): acts upstream of or within, IMP PMID:28077082
- AT5G05110 (Cystatin/monellin family protein): involved in, IBA
- DOR (F-box and associated interaction domains-containing protein): involved in, IMP PMID:18835996
- BPM2 (BTB-POZ and MATH domain 2): acts upstream of or within, IEP PMID:19843165 | involved in, IEA
- AT1G61660 (basic helix-loop-helix (bHLH) DNA-binding superfamily protein): acts upstream of or within, IEP PMID:25827016
- UBC32 (ubiquitin-conjugating enzyme 32): acts upstream of or within, IGI with UBC34, UBC32, UBC33 PMID:30193177
- RECQI1 (RECQ helicase l1): involved in, IEP PMID:12856935
- CRB (chloroplast RNA binding protein): involved in, IEP PMID:16633814
- UGT74E2 (Uridine diphosphate glycosyltransferase 74E2): acts upstream of or within, IEP PMID:20798329
- GTL1 (GT-2-like 1): involved in, IEP PMID:21169508
- AT1G18390 (Serine/Threonine kinase family catalytic domain protein): acts upstream of or within, IMP PMID:25533478
- LHCB2.1 (photosystem II light harvesting complex protein 2.1): involved in, ISS
- LHCB2.2 (photosystem II light harvesting complex protein 2.2): involved in, IMP PMID:22143917
- LrgB (uncharacterized protein): acts upstream of or within, IMP PMID:29097201
- BPM1 (BTB-POZ and MATH domain 1): acts upstream of or within, IEP PMID:19843165 | involved in, IEA
- OCT5 (organic cation/carnitine transporter5): involved in, IEP PMID:18710496
- COR413IM1 (COLD REGULATED 314 INNER MEMBRANE 1): acts upstream of or within, IEP PMID:12746512
- AT4G29920 (Double Clp-N motif-containing P-loop nucleoside triphosphate hydrolases superfamily protein): acts upstream of or within, IMP PMID:26603028
- AT3G14320 (Zinc finger, C3HC4 type (RING finger) family protein): acts upstream of or within, IMP PMID:32499110
- AT4G34220 (Leucine-rich repeat protein kinase family protein): acts upstream of or within, IMP PMID:27923613
- MGL (methionine gamma-lyase): involved in, IEP PMID:19571310
- AT3G28270 (transmembrane protein, putative (DUF677)): acts upstream of or within, IMP PMID:26240315
- BPM4 (BTB-POZ and MATH domain 4): acts upstream of or within, IEP PMID:19843165 | involved in, IEA
- CHIA (chitinase A): acts upstream of or within, IEP PMID:19420714
- GSTU19 (glutathione S-transferase TAU 19): acts upstream of or within, IEP PMID:12207667
- UBC34 (ubiquitin-conjugating enzyme 34): acts upstream of or within, IGI with UBC34, UBC32, UBC33 PMID:30193177 | involved in, IEA
- OCT4 (organic cation/carnitine transporter4): involved in, IEP PMID:18710496
- UGT76C2 (UDP-glucosyl transferase 76C2): acts upstream of or within, IMP PMID:26025529
- UBC33 (ubiquitin-conjugating enzyme 33): acts upstream of or within, IGI with UBC34, UBC32, UBC33 PMID:30193177 | involved in, IEA
- CYSA (cystatin A): involved in, IBA
- BPM5 (BTB-POZ and MATH domain 5): acts upstream of or within, IEP PMID:19843165 | involved in, IEA
- GPX3 (glutathione peroxidase 3): acts upstream of or within, IMP PMID:16998070
- MTM1: involved in, IEP PMID:19901554
- ABCG40 (pleiotropic drug resistance 12): involved in, IMP PMID:20133880
- COR413-PM1 (cold regulated 413 plasma membrane 1): acts upstream of or within, IEP PMID:12746512
- AT3G53600 (C2H2-type zinc finger family protein): acts upstream of or within, IMP PMID:28586434
- SAG21 (senescence-associated gene 21): acts upstream of or within, IEP PMID:17092320
- AT1G27880 (DEAD/DEAH box RNA helicase family protein): involved in, IEP PMID:12856935
- LHCB2.3 (photosystem II light harvesting complex protein 2.3): involved in, ISS
- CYSB (cystatin B): involved in, IBA
- AT1G22810 (Integrase-type DNA-binding superfamily protein): acts upstream of or within, IMP PMID:27940466
- OCT6 (organic cation/carnitine transporter 6): involved in, IEP PMID:18710496
